Organism: Homo sapiens
Source: TFLink, small- and large-scale evidence (part 1 of 2)

Targets (6296):
A3GALT2, AAAS, AAGAB, AAMDC, AAMP, AANAT, AAR2, AARS2, AARSD1, AASDH, ABAT, ABCA2, ABCA3, ABCA7, ABCB10, ABCB6, ABCB9, ABCC3, ABCC4, ABCC5, ABCD1, ABCD3, ABCF1, ABCF3, ABHD11,
ABHD12, ABHD13, ABHD14A-ACY1, ABHD14B, ABHD15, ABHD16A, ABHD16B, ABHD18, ABHD2, ABHD3, ABHD8, ABITRAM, ABLIM2, ABR, ABRAXAS2, ABT1, ABTB1, ACAA1, ACAA2, ACACA, ACACB, ACAD8, ACAP3, ACBD4, ACBD5,
ACBD6, ACCS, ACE, ACER2, ACIN1, ACKR1, ACLY, ACOT13, ACOT7, ACOX1, ACOX3, ACP2, ACP5, ACRBP, ACSF2, ACSF3, ACSL6, ACSS2, ACTB, ACTL10, ACTL6B, ACTN1, ACTR2, ACTR3, ACTRT3,
ACVR1, ACVRL1, ACY1, ACYP1, ADAM10, ADAM15, ADAM17, ADAM8, ADAMTS14, ADAMTS3, ADAMTS6, ADAMTSL5, ADAP2, ADAR, ADARB1, ADAT1, ADAT2, ADCY10, ADCY6, ADCY7, ADD1, ADD3, ADGRB1, ADGRD1, ADGRE5,
ADGRF3, ADGRG1, ADGRG3, ADGRG7, ADHFE1, ADIG, ADIPOR1, ADIRF, ADISSP, ADM, ADM5, ADNP, ADO, ADORA2A, ADPGK, ADPRH, ADRM1, ADSS1, ADSS2, AEBP2, AEN, AFDN, AFF1, AFF4, AFG1L,
AFG2A, AFG2B, AFMID, AGA, AGAP3, AGBL2, AGBL3, AGBL5, AGER, AGFG1, AGK, AGL, AGO2, AGO3, AGPAT1, AGPAT2, AGPAT4, AGPAT5, AGTRAP, AHCTF1, AHCY, AHCYL1, AHCYL2, AHI1, AHNAK,
AHNAK2, AHSA1, AHSA2P, AHSP, AIDA, AIF1L, AIFM1, AIFM2, AIG1, AIMP2, AIRIM, AJM1, AJUBA, AK1, AK4, AK7, AKAP1, AKAP11, AKAP19, AKAP3, AKAP8, AKAP8L, AKAP9, AKIRIN1, AKNA,
AKNAD1, AKR1B1, AKR1B15, AKR1D1, AKR7A2, AKT1S1, ALAD, ALCAM, ALDH1A2, ALDH1B1, ALDH2, ALDH3B1, ALDH5A1, ALDH6A1, ALDOA, ALG11, ALG3, ALG5, ALG8, ALKBH2, ALKBH4, ALKBH5, ALKBH7, ALOX12B, ALOX15,
ALOXE3, ALS2, ALYREF, AMACR, AMBRA1, AMD1, AMDHD2, AMH, AMIGO3, AMN1, AMOTL1, AMPD3, ANAPC11, ANAPC15, ANAPC2, ANAPC5, ANG, ANGEL1, ANGPTL4, ANK1, ANKHD1, ANKIB1, ANKLE1, ANKLE2, ANKRD10,
ANKRD11, ANKRD12, ANKRD13A, ANKRD13D, ANKRD16, ANKRD23, ANKRD24, ANKRD28, ANKRD36, ANKRD37, ANKRD39, ANKRD40, ANKRD50, ANKRD6, ANKRD63, ANKS3, ANKS6, ANO10, ANO3, ANO6, ANO8, ANP32A, ANP32B, ANP32E, ANPEP,
ANTKMT, ANTXR2, ANTXRL, ANXA11, ANXA2R, ANXA4, ANXA5, ANXA7, AOPEP, AP1B1, AP1M1, AP1S1, AP2A2, AP2B1, AP2S1, AP3B1, AP3M1, AP3M2, AP3S2, AP4B1, AP4E1, AP4M1, AP5M1, APAF1, APBA1,
APBB2, APC2, APEH, APEX1, API5, APLNR, APLP1, APLP2, APOA2, APOBEC3A, APOBEC3B, APOBEC3C, APOBEC3D, APOBR, APOC2, APOE, APOL3, APOLD1, APOO, APOOL, APP, APPL1, APPL2, APRT, APTX,
AQP10, AQP7, AQP8, AQR, ARAP1, ARAP3, ARC, AREG, ARF1, ARF3, ARF4, ARF5, ARF6, ARFGAP1, ARFGAP2, ARFGEF1, ARFIP1, ARG2, ARHGAP1, ARHGAP12, ARHGAP18, ARHGAP23, ARHGAP25, ARHGAP28, ARHGAP30,
ARHGAP4, ARHGAP45, ARHGAP6, ARHGDIA, ARHGDIG, ARHGEF1, ARHGEF11, ARHGEF12, ARHGEF16, ARHGEF17, ARHGEF2, ARHGEF28, ARHGEF37, ARHGEF39, ARHGEF40, ARHGEF6, ARHGEF7, ARID1A, ARID1B, ARID2, ARID3A, ARID4B, ARID5B, ARK2N, ARL13B,
ARL15, ARL2, ARL2-SNX15, ARL3, ARL4A, ARL5B, ARL6IP1, ARL6IP4, ARL6IP5, ARL6IP6, ARL8A, ARL8B, ARMC1, ARMC10, ARMC12, ARMC5, ARNT, ARPC1A, ARPC3, ARPC4-TTLL3, ARPC5L, ARRB1, ARRDC1, ARRDC2, ARRDC3,
ARRDC4, ARSG, ART4, ARTN, ARV1, ASAH1, ASAP3, ASB16, ASB6, ASCC1, ASF1A, ASH2L, ASIC4, ASL, ASMTL, ASPDH, ASPH, ASPNAT, ATAD2B, ATAD3A, ATAT1, ATF1, ATF4, ATF5, ATF6,
ATF7IP2, ATG10, ATG12, ATG13, ATG14, ATG16L1, ATG16L2, ATG4D, ATG5, ATIC, ATL1, ATL2, ATM, ATMIN, ATN1, ATOSB, ATP11C, ATP13A1, ATP13A2, ATP13A4, ATP1B1, ATP1B3, ATP23, ATP2A1, ATP2A2,
ATP2A3, ATP2B1, ATP2B4, ATP2C1, ATP5F1D, ATP5F1E, ATP5MF, ATP5MF-PTCD1, ATP5MJ, ATP5PF, ATP6V0A1, ATP6V0A2, ATP6V0B, ATP6V0D1, ATP6V0E1, ATP6V1A, ATP6V1F, ATP6V1G2, ATP6V1G2-DDX39B, ATP7A, ATP7B, ATP8A1, ATP8B2, ATP8B3, ATP8B4,
ATPAF1, ATPAF2, ATR, ATRIP, ATXN1L, ATXN2, ATXN2L, AUNIP, AUP1, AURKA, AURKAIP1, AVIL, AVPI1, AVPR2, AXDND1, AXL, AZU1, B2M, B3GALNT2, B3GALT4, B3GAT3, B3GNT4, B4GALNT1, B4GALT2, B4GALT3,
B4GALT4, B4GALT7, B9D1, B9D2, BACH1, BACH2, BAD, BAG2, BAG3, BAG6, BAHCC1, BAHD1, BAIAP2, BAIAP2L1, BAIAP3, BANF1, BAP1, BARHL1, BARX2, BATF2, BAX, BAZ1B, BAZ2A, BAZ2B, BBIP1,
BBLN, BBS1, BBS10, BBS12, BBS4, BCAN, BCAP31, BCAR3, BCAS4, BCAT1, BCAT2, BCKDK, BCL10, BCL11B, BCL2L12, BCL2L13, BCL2L2, BCL3, BCL6, BCL7A, BCL7B, BCL7C, BCL9L, BCLAF1, BCOR,
BCORL1, BCR, BEND3, BEND6, BEST1, BET1L, BFAR, BFSP1, BGLAP, BHLHE40, BICDL1, BICRA, BICRAL, BIN1, BIN3, BIRC2, BIRC3, BIRC5, BIRC6, BKGD, BLOC1S5, BLOC1S5-TXNDC5, BLTP3B, BLVRB, BMF,
BMI1, BMP1, BMP2K, BMP7, BMP8B, BMPR1A, BMS1, BNC2, BNIP1, BNIP3, BNIP3L, BOLA1, BOLA3, BOP1, BORCS5, BORCS6, BORCS8, BPHL, BPTF, BRAF, BRCA1, BRCA2, BRCC3, BRD2, BRF2,
BRI3BP, BRICD5, BRIX1, BRK1, BRMS1, BROX, BRPF1, BRPF3, BRSK1, BRWD1, BRWD3, BSCL2, BSDC1, BSG, BST2, BTAF1, BTBD1, BTBD19, BTBD3, BTG2, BTK, BTRC, BUD13, BUD23, BYSL,
BZW2, C10orf67, C11orf16, C11orf21, C11orf24, C11orf65, C11orf68, C11orf98, C12orf57, C12orf76, C14orf180, C14orf93, C15orf40, C16orf46, C16orf86, C16orf95, C17orf107, C17orf113, C17orf75, C18orf21, C18orf32, C19orf12, C19orf25, C19orf33, C19orf38,
C19orf47, C19orf53, C19orf85, C1orf105, C1orf159, C1orf174, C1orf216, C1orf226, C1orf232, C1orf35, C1orf50, C1orf52, C1orf74, C1QL4, C1QTNF1, C1QTNF12, C1RL, C20orf203, C20orf204, C21orf58, C22orf39, C2CD2, C2CD2L, C2CD3, C2CD5,
C2orf42, C2orf68, C2orf76, C2orf92, C3, C3orf18, C3orf80, C3orf86P, C4orf46, C5AR1, C5orf15, C5orf34, C5orf63, C6orf118, C6orf120, C6orf136, C6orf47, C6orf52, C7orf25, C8G, C8orf44, C8orf58, C8orf74, C8orf76, C8orf82,
C8orf88, C9, CA1, CA11, CA13, CA2, CA5B, CA8, CAB39, CAB39L, CABIN1, CABLES2, CACNA1H, CACNA1S, CACNA2D4, CACUL1, CAD, CADM4, CAGE1, CALB1, CALB2, CALCB, CALCOCO2, CALM1, CALM2,
CALM3, CALML4, CALR, CALU, CAMK1D, CAMK2A, CAMLG, CAMTA1, CAMTA2, CAND1, CAP1, CAPG, CAPN15, CAPN2, CAPN5, CAPN7, CAPRIN1, CAPRIN2, CAPZA1, CARD10, CARD19, CARD8, CARHSP1, CARINH, CARMIL1,
CARMIL2, CARNMT1, CARNS1, CARS1, CARS2, CASC3, CASKIN2, CASP2, CASP6, CASP8, CASP9, CASS4, CAST, CASTOR1, CAT, CATSPER1, CATSPER3, CATSPERB, CATSPERD, CATSPERG, CAV1, CBFA2T3, CBFB, CBL, CBLL1,
CBLN3, CBX2, CBX3, CBX4, CBX5, CBX8, CBY1, CC2D1B, CC2D2B, CCAR2, CCDC106, CCDC107, CCDC110, CCDC12, CCDC121, CCDC124, CCDC13, CCDC134, CCDC137, CCDC138, CCDC148, CCDC154, CCDC159, CCDC169, CCDC17,
CCDC181, CCDC183, CCDC184, CCDC191, CCDC194, CCDC22, CCDC24, CCDC25, CCDC28A, CCDC28A-AS1, CCDC28B, CCDC30, CCDC34, CCDC43, CCDC50, CCDC57, CCDC59, CCDC6, CCDC69, CCDC71L, CCDC77, CCDC78, CCDC8, CCDC82, CCDC83,
CCDC85A, CCDC85B, CCDC85C, CCDC86, CCDC88A, CCDC88B, CCDC88C, CCDC92, CCDC97, CCDC9B, CCER2, CCHCR1, CCL27, CCN1, CCN5, CCNA1, CCNA2, CCNC, CCND2, CCND3, CCNDBP1, CCNG1, CCNG2, CCNI, CCNJL,
CCNL1, CCNL2, CCNO, CCNT1, CCNYL1, CCP110, CCPG1, CCRL2, CCS, CCSAP, CCSER2, CCT2, CCT4, CD14, CD151, CD164, CD22, CD226, CD274, CD2AP, CD2BP2, CD300A, CD320, CD3D, CD3G,
CD46, CD55, CD58, CD59, CD6, CD63, CD68, CD8A, CDC123, CDC14A, CDC16, CDC25A, CDC25C, CDC27, CDC37, CDC37L1, CDC42, CDC42BPA, CDC42EP1, CDC42EP2, CDC42EP4, CDC42SE1, CDC45, CDC6, CDC73,
CDCA2, CDCA8, CDH22, CDH23, CDH24, CDHR2, CDIN1, CDK1, CDK10, CDK11B, CDK12, CDK13, CDK16, CDK17, CDK19, CDK3, CDK4, CDK5, CDK5R1, CDK5RAP1, CDK5RAP2, CDK5RAP3, CDK6, CDK7, CDK8,
CDK9, CDKL1, CDKL3, CDKN2C, CDKN2D, CDYL, CEACAM18, CEBPB, CEBPD, CEBPE, CELF3, CELF6, CELSR2, CELSR3, CEMP1, CENPA, CENPBD1P, CENPC, CENPE, CENPF, CENPH, CENPK, CENPL, CENPO, CENPP,
CENPS, CENPS-CORT, CENPU, CEP104, CEP112, CEP120, CEP128, CEP131, CEP135, CEP152, CEP162, CEP170, CEP19, CEP192, CEP295, CEP350, CEP41, CEP57, CEP57L1, CEP76, CEP83, CEP85, CEP95, CEP97, CERS1,
CERS5, CES2, CETN2, CFAP141, CFAP144, CFAP161, CFAP20, CFAP206, CFAP210, CFAP221, CFAP251, CFAP276, CFAP298, CFAP298-TCP10L, CFAP418, CFAP45, CFAP52, CFAP54, CFAP57, CFAP58, CFAP69, CFAP73, CFAP74, CFAP90, CFD,
CGGBP1, CGRRF1, CHAC1, CHAC2, CHADL, CHAF1A, CHAMP1, CHCHD1, CHCHD10, CHCHD2, CHCHD3, CHCHD4, CHCT1, CHD1, CHD1L, CHD2, CHD4, CHD8, CHD9, CHERP, CHGA, CHKB, CHLSN, CHML, CHMP1B,
CHMP2A, CHMP2B, CHMP3, CHMP4C, CHP1, CHPF, CHPF2, CHPT1, CHRM1, CHRNA5, CHRNA7, CHRNG, CHST13, CHST15, CHST2, CHURC1, CHURC1-FNTB, CIAO2A, CIAO2B, CIAPIN1, CIB1, CIB2, CIC, CILK1, CILP,
CIMIP1, CIPC, CIRBP, CISD1, CISD2, CISD3, CISH, CIT, CITED1, CITED2, CITED4, CIZ1, CKAP2, CKAP5, CKB, CKS1B, CLASP1, CLASP2, CLCC1, CLCF1, CLCN2, CLCN3, CLCN6, CLDN12, CLDN15,
CLDN6, CLDND2, CLEC16A, CLIC1, CLIC2, CLIC3, CLIC4, CLIP1, CLIP2, CLK1, CLK3, CLN3, CLN8, CLNS1A, CLP1, CLPP, CLPX, CLSPN, CLSTN1, CLSTN3, CLTB, CLTC, CLTCL1, CLU, CLUH,
CLUL1, CLVS1, CMC1, CMIP, CMPK2, CMTR1, CNBD2, CNGA1, CNGB1, CNIH2, CNIH4, CNKSR3, CNN1, CNN2, CNNM4, CNOT10, CNOT11, CNOT12, CNOT2, CNOT6L, CNOT7, CNOT8, CNP, CNPY3, CNST,
CNTD1, CNTN2, CNTRL, COA6, COA7, COASY, COG1, COG2, COG3, COG5, COG7, COG8, COIL, COL11A2, COL16A1, COL20A1, COL27A1, COL4A2, COL6A2, COL6A5, COL7A1, COL8A1, COL8A2, COL9A2, COL9A3,
COLGALT1, COLGALT2, COMMD1, COMMD10, COMMD2, COMMD3, COMMD3-BMI1, COMMD4, COMMD6, COMMD7, COMTD1, COPA, COPG1, COPS3, COPS5, COPS6, COPS7B, COPZ1, COQ10A, COQ2, COQ3, COQ4, COQ8B, COQ9, CORO1C,
CORO2A, COX11, COX14, COX15, COX16, COX18, COX20, COX5A, COX6A1, COX6A2, COXFA4, COXFA4L2, COXFA4L3, CPAMD8, CPEB2, CPEB3, CPEB4, CPED1, CPLX3, CPN2, CPNE5, CPOX, CPPED1, CPQ, CPS1,
CPSF1, CPSF3, CPSF6, CPT1C, CPZ, CRACDL, CRACR2B, CRAMP1, CRB2, CRBN, CREB1, CREB3, CREB3L4, CREBL2, CREBRF, CRELD1, CREM, CRIP1, CRIP2, CRIPAK, CRIPTO, CRISPLD2, CRK, CRKL, CRLF3,
CRLS1, CROCC2, CRPPA, CRTC2, CRTC3, CRYGN, CRYM, CS, CSAD, CSF1R, CSF3, CSGALNACT1, CSKMT, CSMD3, CSNK1A1, CSNK1G1, CSNK2B, CSPP1, CSRNP2, CST9, CSTB, CSTF2, CSTPP1, CTBP2, CTCF,
CTCFL, CTDP1, CTDSP1, CTDSPL, CTDSPL2, CTF1, CTH, CTNNA1, CTNNAL1, CTNNB1, CTNNBIP1, CTNNBL1, CTNND1, CTNS, CTSA, CTSB, CTSC, CTSD, CTSE, CTSW, CTSZ, CTTN, CTTNBP2, CTU1, CTU2,
CTXN1, CUEDC1, CUEDC2, CUL4A, CUL7, CUL9, CUX1, CXCL2, CXCL3, CXCL5, CXorf38, CXorf58, CXXC5, CYB561, CYB561D1, CYB561D2, CYB5B, CYB5D1, CYB5R3, CYBA, CYBRD1, CYCS, CYGB, CYLD, CYP20A1,
CYP2E1, CYP2R1, CYP2W1, CYP3A5, CYP4F3, CYP4V2, CYP51A1, CYREN, CYRIB, CYSRT1, CYTH1, CYTH2, CYTH4, CZIB, DAAM1, DAB1, DAB2, DACT1, DACT3, DALRD3, DAPK1, DARS2, DAXX, DAZAP1, DBF4B,
DBI, DBP, DCAF11, DCAF13, DCAF17, DCAF4, DCAF5, DCAF6, DCAF7, DCAKD, DCDC2, DCDC2B, DCLRE1B, DCN, DCP1A, DCP1B, DCPH1, DCTD, DCTN2, DCTN5, DCTN6, DCTPP1, DCUN1D2, DCXR, DDAH2,
DDB1, DDB2, DDIAS, DDIT3, DDIT4, DDN, DDX18, DDX19A, DDX31, DDX39A, DDX39B, DDX3X, DDX41, DDX42, DDX46, DDX51, DDX55, DDX59, DDX6, DECR1, DECR2, DEDD, DEF6, DELE1, DENND2A,
DENND3, DENND4A, DENND4B, DENND6B, DENR, DEPDC1, DEPDC1B, DEPDC5, DEPP1, DEPTOR, DERL2, DERL3, DESI1, DET1, DFFB, DGAT1, DGCR6L, DGCR8, DGKD, DGKE, DGKG, DGKH, DGKQ, DGKZ, DHDDS,
DHDH, DHFR, DHPS, DHRS11, DHRS12, DHRS13, DHRS3, DHRS4, DHTKD1, DHX16, DHX29, DHX32, DHX35, DHX57, DHX8, DHX9, DIABLO, DIAPH1, DIP2A, DIP2B, DIPK2A, DIRAS1, DIS3, DISC1, DISP2,
DIXDC1, DLG4, DLL3, DLL4, DLST, DLX1, DLX2, DLX3, DMAC2L, DMAP1, DMBX1, DMPK, DMRTC2, DMTF1, DMTN, DMWD, DMXL2, DNAAF1, DNAAF10, DNAAF5, DNAH14, DNAH6, DNAH7, DNAI4, DNAI7,
DNAJA4, DNAJB11, DNAJB12, DNAJB13, DNAJB14, DNAJB2, DNAJB4, DNAJB5, DNAJB8, DNAJB9, DNAJC1, DNAJC10, DNAJC11, DNAJC16, DNAJC17, DNAJC2, DNAJC21, DNAJC24, DNAJC25, DNAJC25-GNG10, DNAJC27, DNAJC3, DNAJC30, DNAJC4, DNAJC5,
DNAJC6, DNAJC7, DNASE1, DNASE1L2, DNASE2, DND1, DNHD1, DNLZ, DNM1, DNMT1, DNMT3B, DNPH1, DOCK11, DOCK2, DOCK4, DOCK6, DOLK, DONSON, DOP1A, DOT1L, DPAGT1, DPCD, DPF1, DPH6, DPH7,
DPP3, DPP7, DPP9, DPY19L2, DPY19L3, DPY19L4, DPY30, DPYSL2, DQX1, DR1, DRAP1, DRC1, DRC10, DRC11L, DRC2, DRC3, DRC5, DRC7, DRC8, DRC9, DRG2, DSC2, DSCR4, DSCR8, DST,
DSTYK, DTL, DTNB, DTWD1, DTWD2, DTX4, DTYMK, DUS1L, DUS2, DUSP1, DUSP10, DUSP11, DUSP13B, DUSP14, DUSP18, DUSP2, DUSP21, DUSP23, DUSP28, DUXB, DVL1, DVL2, DXO, DYNC1LI1, DYNC2H1,
DYNC2I1, DYNC2I2, DYNLL1, DYNLRB1, DYNLT1, DYNLT2, DYNLT2B, DYNLT4, DYRK1A, DYRK1B, DYRK4, DYSF, E2F2, E2F3, E2F4, E2F5, E2F6, E2F7, E4F1, EARS2, EBAG9, EBNA1BP2, EBPL, ECE1, ECH1,
ECI1, ECI2, ECM1, ECSIT, EDC4, EDEM1, EDEM3, EDN2, EDRF1, EEF1A1, EEF1AKMT2, EEF1AKMT4-ECE2, EEF1D, EEF1G, EEF2K, EEFSEC, EEIG1, EEPD1, EFCAB10, EFCAB11, EFCAB12, EFCAB14, EFCAB6, EFCAB7, EFEMP2,
EFHB, EFHC1, EFHC2, EFL1, EFNA3, EFNA4, EFR3B, EGFL7, EGLN2, EGR1, EGR3, EHBP1L1, EHD1, EHD2, EHD4, EHF, EHMT1, EI24, EIF1, EIF1AD, EIF1B, EIF2AK2, EIF2B2, EIF2B4, EIF2D,
EIF2S2, EIF2S3, EIF3F, EIF3G, EIF3J, EIF4A1, EIF4A2, EIF4B, EIF4E2, EIF4E3, EIF4EBP3, EIF4ENIF1, EIF4H, EIF5, EIF5B, EIPR1, ELAC2, ELAPOR1, ELAVL3, ELF1, ELF2, ELF4, ELK1, ELK4, ELL,
ELL3, ELMO1, ELMO2, ELMO3, ELMOD3, ELN, ELOB, ELOF1, ELOVL1, ELOVL6, ELP1, ELP2, ELP6, EMC3, EMC6, EMC9, EMD, EME2, EMG1, EML1, EML2, EML3, EML6, EMP1, EMP3,
EMSY, ENAH, ENAM, ENDOG, ENGASE, ENKD1, ENKUR, ENO1, ENO4, ENOPH1, ENOSF1, ENOX2, ENPP3, ENSA, ENTPD2, ENTPD6, ENTPD7, ENTR1, ENTREP3, EOLA2, EP400P1, EPAS1, EPB41, EPB41L2, EPB41L4A,
EPB41L4B, EPB41L5, EPB42, EPC1, EPHA2, EPHB4, EPHB6, EPHX1, EPHX2, EPHX3, EPM2A, EPM2AIP1, EPN1, EPOP, EPOR, EPRS1, EPS15, EPS8L1, ERAL1, ERAP1, ERBB3, ERBIN, ERC1, ERCC1, ERCC5,
ERCC6L2, EREG, ERF, ERFL, ERI2, ERLEC1, ERLIN2, ERMAP, ERMARD, ERMN, ERMP1, ERP29, ERVK3-1, ESAM, ESCO1, ESD, ESPN, ESPNL, ESR2, ESRP1, ESRRA, ESX1, ESYT1, ESYT3, ETFA,
ETFB, ETFDH, ETFRF1, ETHE1, ETNK2, ETS2, ETV1, ETV2, ETV3, ETV5, ETV6, EVA1C, EVI5, EVL, EWSR1, EXD1, EXD3, EXO1, EXOC2, EXOC3L1, EXOC3L2, EXOC3L4, EXOG, EXOSC3, EXOSC4,
EXOSC6, EXOSC7, EXOSC8, EXTL2, EZH2, EZR, F2RL3, FAABTP, FAAP100, FAAP20, FADS1, FADS2, FADS3, FAF1, FAH, FAHD1, FAHD2B, FAM114A1, FAM114A2, FAM117B, FAM120AOS, FAM124B, FAM131A, FAM133B, FAM135A,
FAM13A, FAM149B1, FAM161A, FAM162A, FAM162B, FAM167A, FAM174C, FAM185A, FAM193B, FAM194C, FAM199X, FAM20B, FAM216A, FAM221B, FAM222B, FAM227A, FAM227B, FAM228B, FAM229A, FAM234A, FAM241A, FAM3C, FAM47E, FAM76A, FAM76B,
FAM78A, FAM81A, FAM86B1, FAM89B, FAM8A1, FAN1, FANCB, FANCC, FANCD2, FANCE, FANCG, FANCI, FANK1, FARP1, FARP2, FASN, FASTK, FASTKD1, FASTKD3, FASTKD4, FASTKD5, FAT1, FATE1, FBF1, FBLN2,
FBRS, FBRSL1, FBXL13, FBXL14, FBXL17, FBXL18, FBXL19, FBXL22, FBXL5, FBXL9P, FBXO11, FBXO15, FBXO2, FBXO22, FBXO30, FBXO31, FBXO34, FBXO36, FBXO4, FBXO42, FBXO45, FBXO6, FBXW2, FBXW4, FBXW7,
FBXW8, FBXW9, FCER1G, FCGR2A, FCGRT, FCHO1, FCHO2, FCHSD2, FCRLA, FCRLB, FDX2, FECH, FEM1B, FERMT2, FERMT3, FES, FEZ1, FGD3, FGD4, FGD6, FGF18, FGFR1OP2, FGGY, FHAD1, FHIP1B,
FHL2, FHOD1, FIBCD1, FIBP, FIGN, FIS1, FKBP10, FKBP14, FKBP15, FKBP2, FKBP6, FKBP7, FKBP8, FKBPL, FKTN, FLAD1, FLNC, FLOT1, FLOT2, FLT3LG, FLVCR1, FLYWCH1, FLYWCH2, FMC1, FMO5,
FN1, FN3K, FNBP1, FNDC11, FNDC3B, FNDC4, FNIP1, FNIP2, FNTA, FOLR3, FOS, FOSL1, FOSL2, FOXA1, FOXA2, FOXD3, FOXJ3, FOXK2, FOXL1, FOXN2, FOXN3, FOXO3, FOXP1, FOXP4, FOXS1,
FPGS, FPGT, FRA10AC1, FRAT1, FREY1, FRG1, FRMD4A, FRRS1, FRS2, FRS3, FRY, FSAF1, FSCN1, FSD1L, FSIP1, FSIP2, FTCD, FTH1, FTL, FTSJ3, FUBP1, FUCA1, FUCA2, FUOM, FUT4,
FUZ, FXN, FXR1, FXYD2, FXYD5, FYRD1, FZD1, FZD5, G0S2, G2E3, G3BP2, G6PC3, G6PD, GAA, GAB1, GAB3, GABARAP, GABARAPL1, GABARAPL2, GABPA, GABPB2, GABRE, GABRQ, GADD45A, GADD45B,
GAL3ST1, GAL3ST2, GALE, GALNS, GALNT10, GALNT11, GALNT4, GALNT6, GALNT7, GALT, GAMT, GAN, GANAB, GANC, GAPDH, GAPVD1, GAREM1, GAREM2, GAS2, GAS2L1, GASK1A, GATA1, GATA2, GATAD1, GATAD2A,
GATAD2B, GATB, GATC, GATM, GBA1, GBA2, GBE1, GCC1, GCDH, GCGR, GCHFR, GCK, GCKR, GCLM, GCN1, GCNA, GCNT3, GCSAML, GDE1, GDF1, GDF15, GDF2, GDPD5, GDPGP1, GEMIN5,
GEMIN6, GEMIN7, GEMIN8, GEN1, GET4, GFAP, GFER, GFI1, GFI1B, GFM2, GFOD1, GFOD2, GFPT1, GFRA3, GFY, GGA3, GGCT, GGCX, GGH, GGNBP2, GGT7, GHRL, GID4, GIGYF1, GIGYF2,
GIN1, GINS1, GINS4, GIPC1, GIPC2, GIT1, GIT2, GJA1, GJC2, GLA, GLB1, GLCCI1, GLCE, GLE1, GLG1, GLI1, GLI3, GLI4, GLIS2, GLO1, GLOD5, GLRX, GLRX2, GLS, GLT8D1,
GLT8D2, GLUD1, GLUL, GLYCTK, GLYR1, GMEB2, GMIP, GMNN, GMPPA, GMPPB, GMPR, GMPS, GNA15, GNAI2, GNAL, GNAQ, GNAT2, GNB1, GNB1L, GNB2, GNB3, GNE, GNG13, GNG3, GNG5,
GNPAT, GNPDA2, GNPNAT1, GNPTAB, GOLGA3, GOLGA6A, GOLGA7, GOLGA8A, GOLGA8B, GOLIM4, GOLPH3, GON4L, GON7, GORASP1, GOT2, GP1BB, GP6, GPAA1, GPALPP1, GPAM, GPAT3, GPAT4, GPATCH4, GPBAR1, GPBP1,
GPBP1L1, GPC1, GPCPD1, GPD1, GPER1, GPHA2, GPI, GPIHBP1, GPKOW, GPN1, GPN2, GPN3, GPNMB, GPR107, GPR137, GPR146, GPR160, GPR17, GPR183, GPR20, GPR21, GPR3, GPR35, GPR37L1, GPRC5C,
GPS2, GPSM1, GPSM3, GPT, GPT2, GPX1, GRAMD1A, GRAMD2A, GRAP2, GRHL3, GRHPR, GRIK5, GRIN2A, GRIN2C, GRIN2D, GRIN3B, GRK3, GRM2, GRM7, GRM8, GRN, GRPEL1, GRSF1, GRWD1, GSAP,
GSDMB, GSE1, GSK3A, GSPT1, GSR, GSTA4, GSTCD, GSTM4, GSTO1, GSTO2, GSTP1, GTF2A1, GTF2A2, GTF2F1, GTF2H4, GTF2I, GTF3C1, GTF3C3, GTF3C5, GTPBP2, GTPBP3, GTSE1, GUCD1, GUK1, GULP1,
GUSB, GVQW3, GXYLT1, GYPA, GYPB, GYPE, GYS1, GZMM, H1-0, H1-10, H1-2, H1-3, H1-4, H2AC11, H2AC12, H2AC14, H2AC20, H2AC21, H2AC25, H2AC4, H2AC6, H2AX, H2BC11, H2BC12, H2BC15,
H2BC17, H2BC21, H2BC26, H2BC4, H2BC5, H2BC9, H2BK1, H3C1, H4C1, H6PD, HACD1, HACD2, HACE1, HADHA, HADHB, HAGH, HAGHL, HAMP, HAPLN3, HAPSTR1, HARBI1, HARS2, HAUS2, HAUS3, HAUS4,
HAUS6, HAUS7, HAX1, HBA1, HBD, HBP1, HBQ1, HBS1L, HCCS, HCFC1, HCFC1R1, HCFC2, HCN2, HCST, HDAC1, HDAC10, HDAC5, HDAC6, HDAC7, HDAC9, HDDC3, HDGF, HDHD2, HEATR5A, HEATR6,
HEBP1, HEBP2, HECTD3, HELQ, HELZ, HELZ2, HEMGN, HEPH, HERC1, HERC3, HERPUD1, HES1, HES2, HES4, HES5, HES7, HESX1, HEXA, HEXIM1, HEXIM2, HEYL, HGD, HGH1, HHATL, HHEX,
HHIP, HIBADH, HIC1, HID1, HIF1A, HIGD1B, HIGD2B, HILPDA, HINT3, HIP1, HIP1R, HIPK1, HIPK2, HIPK3, HIRA, HIVEP1, HIVEP3, HJURP, HJV, HK1, HK2, HK3, HLA-DMA, HLCS, HLTF,
HM13, HMBS, HMCES, HMG20B, HMGA1, HMGB1, HMGCL, HMGCR, HMGCS1, HMGN2, HMGN3, HMGN4, HMGN5, HMGXB3, HMMR, HMOX2, HMX3, HNRNPA0, HNRNPA2B1, HNRNPAB, HNRNPD, HNRNPDL, HNRNPH2, HNRNPK, HNRNPLL,
HNRNPR, HNRNPU, HNRNPUL1, HOMER1, HOMER2, HOMEZ, HOOK2, HOXA5, HOXB2, HOXB3, HOXB4, HOXB7, HOXB9, HOXC10, HOXC5, HPCAL1, HPN, HPS3, HPS6, HRAS, HRC, HROB, HS2ST1, HS3ST3A1, HSCB,
HSD17B1, HSD17B11, HSD17B6, HSD17B7, HSD17B8, HSD3B7, HSDL2, HSF2, HSF4, HSP90AA1, HSP90AB1, HSP90B1, HSPA1A, HSPA1B, HSPA1L, HSPA5, HSPA6, HSPA9, HSPB1, HSPB6, HSPBAP1, HSPBP1, HSPD1, HSPE1, HSPE1-MOB4,
HSPG2, HTATIP2, HTD2, HTR5A, HTRA2, HUS1, HUWE1, HYAL1, HYAL2, HYAL3, HYOU1, HYPK, IARS1, IARS2, IBA57, IBTK, ICA1L, ICAM2, ICAM4, ICAM5, ICE2, ID1, ID2, IDH1, IDH3G,
IDI1, IDNK, IER2, IER3, IER5, IER5L, IFI16, IFI30, IFI35, IFITM1, IFITM10, IFITM3, IFRD1, IFT25, IFT38, IFT54, IFT56, IFT57, IFT70A, IFT70B, IFT81, IFT88, IGBP1, IGF2BP1, IGF2BP2,
IGF2BP3, IGFBP4, IGFL4, IGHMBP2, IGKV3-11, IGLV1-47, IGLV1-51, IGLV3-10, IGLV3-12, IGLV3-21, IGLV4-69, IGLV6-57, IGSF23, IGSF9, IKBIP, IKBKE, IKBKG, IKZF4, IKZF5, IL10RA, IL11RA, IL13RA1, IL13RA2, IL17RA, IL1R1,
IL2RB, IL40, IL4I1, IL5, IL6, IL6ST, ILF3, ILK, ILRUN, IMP4, IMPA2, IMPDH1, IMPDH2, INAFM1, ING1, ING2, ING4, ING5, INHA, INKA1, INKA2, INO80B, INO80B-WBP1, INO80C, INPP5E,
INPP5K, INPPL1, INSIG1, INSIG2, INSRR, INSYN1, INTS1, INTS12, INTS14, INTS15, INTS4, INTS5, INTS6, INTU, IPMK, IPO13, IPO4, IPPK, IQANK1, IQCC, IQCE, IQCH, IQCN, IQGAP2, IQSEC1,
IRAK1BP1, IRF1, IRF2, IRF2BP1, IRF2BP2, IRF2BPL, IRF3, IRF6, IRF7, IRF9, IRS2, IRX5, ISCA2, ISG15, ISG20, ISL2, ISLR2, IST1, ISY1, ISYNA1, ITFG2, ITGA2B, ITGA3, ITGA5, ITGAE,
ITGAM, ITGAV, ITGB1, ITGB1BP1, ITGB1BP2, ITGB2, ITGB3BP, ITGB5, ITIH4, ITPK1, ITPKA, ITPKC, ITPR1, ITPR2, ITPRIP, IVNS1ABP, IZUMO1, IZUMO4, JADE1, JADE2, JAG1, JAG2, JAM3, JARID2, JDP2,
JKAMP, JMJD1C, JMJD4, JMJD6, JMJD7, JMJD8, JOSD2, JPT1, JPT2, JRK, JRKL, JUN, JUNB, JUND, JUP, KANK2, KANSL2, KANSL3, KAT2B, KAT5, KAT6A, KATNA1, KATNAL2, KAZALD1, KAZN,
KBTBD4, KBTBD6, KCNA7, KCNC3, KCND1, KCNE5, KCNG3, KCNH1, KCNH2, KCNH4, KCNH6, KCNIP2, KCNJ4, KCNJ6, KCNK12, KCNK5, KCNK7, KCNN4, KCNQ5, KCP, KCTD11, KCTD16, KCTD19, KCTD20, KCTD5,
KCTD7, KCTD8, KCTD9, KDELR1, KDM1A, KDM1B, KDM2A, KDM2B, KDM3B, KDM4A, KDM5A, KDM5B, KDM6B, KDM8, KDSR, KEAP1, KEL, KGD4, KHDC1, KHK, KHNYN, KIAA0040, KIAA0232, KIAA0513, KIAA0753,
KIAA0825, KIAA1143, KIAA1191, KIAA1328, KIAA1549, KIAA1586, KIAA1958, KIF11, KIF14, KIF15, KIF18A, KIF18B, KIF1B, KIF20B, KIF21A, KIF22, KIF26B, KIF2A, KIF2C, KIF3B, KIFBP, KIFC1, KIFC2, KISS1R, KLC1,
KLC2, KLC4, KLF1, KLF10, KLF11, KLF13, KLF15, KLF16, KLF3, KLF6, KLHDC10, KLHDC2, KLHDC4, KLHDC8B, KLHDC9, KLHL20, KLHL22, KLHL23, KLHL27, KLHL29, KLHL32, KLHL4, KLHL40, KLHL7, KLHL8,
KLK1, KLK2, KLLN, KMT2A, KMT2B, KMT2D, KMT2E, KMT5A, KMT5B, KMT5C, KNCN, KNL1, KNOP1, KNTC1, KPNA3, KPNA4, KPNB1, KPTN, KRABD2, KRABD3, KRABD5, KRAS, KRCC1, KREMEN2, KRI1,
KRR1, KRT15, KRT19, KRT3, KRT79, KRT8, KRTAP10-6, KRTAP2-3, KRTAP2-4, KRTCAP2, KRTCAP3, KRTDAP, KSR1, KTI12, LAG3, LAMA4, LAMA5, LAMB1, LAMB2, LAMP1, LAMTOR1, LAMTOR2, LAMTOR5, LAPTM4A, LARGE1,
LARP1, LARP1B, LARS1, LARS2, LAT2, LATS1, LATS2, LBHD1, LBR, LBX2, LCA5, LCAT, LCN12, LCORL, LCT, LDAF1, LDAH, LDB1, LDHA, LDLR, LDLRAP1, LEAP2, LEF1, LENEP, LENG8,
LEO1, LEPR, LEPROT, LETM2, LETMD1, LFNG, LGALS1, LGALS9, LHB, LHX3, LIG1, LILRB2, LIMA1, LIMD1, LIME1, LIMK2, LIMS1, LIMS2, LIN28A, LIN28B, LIN52, LIN54, LINC02694, LINC02961, LINC03040,
LINGO1, LINS1, LIPC, LIPT1, LIX1L, LLGL2, LMAN1L, LMAN2, LMBR1, LMBRD1, LMF2, LMNA, LMNB1, LMNTD1, LMNTD2, LMO2, LMTK1, LMTK2, LNPEP, LNX2, LOC100505841, LOC112694756, LOC402624, LOC440313, LOC645967,
LONP1, LONP2, LONRF3, LPAR5, LPCAT1, LPCAT3, LPCAT4, LPIN2, LPIN3, LPXN, LRATD2, LRCH1, LRCH3, LRFN4, LRIF1, LRIG1, LRIG2, LRMDA, LRP10, LRP11, LRP12, LRP2BP, LRP3, LRP6, LRRC10B,
LRRC14, LRRC23, LRRC24, LRRC27, LRRC37A3, LRRC37B, LRRC40, LRRC41, LRRC42, LRRC45, LRRC46, LRRC47, LRRC49, LRRC56, LRRC57, LRRC58, LRRC59, LRRC61, LRRC7, LRRC71, LRRC73, LRRC74B, LRRC75B, LRRC8B, LRRC8C,
LRRFIP2, LRRIQ3, LRSAM1, LRTOMT, LRWD1, LSG1, LSM10, LSM11, LSM14B, LSM2, LSM5, LSP1, LSR, LSS, LTAP1, LTBP1, LTBP2, LTBP3, LTBP4, LTC4S, LTF, LTK, LTV1, LUC7L2, LYL1,
LYN, LYPD5, LYPLA2, LYPLAL1, LYRM2, LYRM4, LYSET, LYSMD1, LYSMD4, LZIC, LZTFL1, LZTR1, LZTS2, LZTS3, MACC1, MACIR, MACO1, MACROD1, MAD2L1, MAD2L1BP, MAD2L2, MADCAM1, MADD, MAEA, MAF,
MAF1, MAFA, MAFB, MAFG, MAFK, MAGEL2, MAGOH, MAIP1, MAMDC4, MAML1, MAML2, MAML3, MAN1A1, MAN1A2, MAN2A2, MAN2B1, MAN2B2, MAN2C1, MANBAL, MAP1A, MAP1LC3B, MAP1S, MAP2K1, MAP2K2, MAP3K21,
MAP3K3, MAP3K4, MAP3K5, MAP3K6, MAP3K7, MAP3K8, MAP3K9, MAP4, MAP4K2, MAP4K4, MAP4K5, MAP6D1, MAP7D1, MAPK1, MAPK10, MAPK12, MAPK13, MAPK14, MAPK1IP1L, MAPK6, MAPK7, MAPK8IP1, MAPK8IP2, MAPK8IP3, MAPK9,
MAPKAP1, MAPKAPK3, MAPKBP1, MAPRE3, MARCHF2, MARCHF5, MARCHF6, MARCHF7, MARCHF8, MARCKSL1, MARF1, MARK1, MARK4, MARS1, MAST1, MAST2, MAT2A, MATCAP1, MATCAP2, MATR3, MAU2, MAX, MAZ, MBD1, MBD2,
MBD3, MBD4, MBD5, MBD6, MBLAC2, MBNL1, MBOAT1, MBOAT7, MBTD1, MBTPS1, MBTPS2, MC1R, MCAT, MCC, MCCC1, MCEE, MCF2L, MCFD2, MCL1, MCM3AP, MCM7, MCM8, MCOLN1, MCRIP1, MCRIP2,
MCUR1, MDC1, MDGA1, MDH1B, MDH2, MDK, MDM2, MDM4, MDN1, MDP1, ME1, MEAF6, MECOM, MECR, MED13, MED14, MED15, MED16, MED17, MED18, MED19, MED20, MED22, MED23, MED25,
MED26, MED27, MED29, MED9, MEF2A, MEF2B, MEF2C, MEF2D, MEGF10, MEGF8, MEIS1, MEIS2, MELTF, MEMO1, MEPCE, MET, METAP1, METAP1D, METRN, METTL13, METTL15, METTL18, METTL21A, METTL22, METTL23,
METTL25, METTL26, METTL2A, METTL2B, METTL4, METTL5, METTL8, METTL9, MEX3B, MFAP3, MFAP3L, MFF, MFGE8, MFSD1, MFSD12, MFSD2B, MFSD8, MGAT2, MGAT3, MGAT4B, MGAT5, MGME1, MGRN1, MGST2, MGST3,
MIA2, MIA3, MIB1, MIB2, MICAL2, MICALL1, MICALL2, MICOS10, MICOS10-NBL1, MICU1, MID1, MID1IP1, MIDEAS, MIDN, MIF4GD, MIGA1, MIGA2, MINDY2, MINDY3, MINDY4, MINPP1, MIPEP, MIS18A, MISO1, MISP3,
MITD1, MIX23, MKLN1, MKNK2, MKRN2, MKRN3, MLC1, MLEC, MLF2, MLH1, MLLT1, MLLT6, MLX, MLXIP, MLXIPL, MMADHC, MMP11, MMP14, MMP15, MMP19, MMP24OS, MMS19, MNAT1, MND1, MNMIP1,
MNT, MOB1B, MOB3A, MOGAT3, MOGS, MORC2, MORC3, MORN2, MORN3, MORN4, MOSPD2, MOV10L1, MPC2, MPDU1, MPG, MPHOSPH6, MPLKIP, MPPE1, MPV17, MREG, MRFAP1L1, MRI1, MRM1, MRM2, MRNIP

Transcription factor: MYNN (myoneurin)
